positive regulation of vacuole organization
Gallus gallus, Gene Ontology annotations

Any process that activates or increases the frequency, rate or extent of a process involved in the formation, arrangement of constituent parts, or disassembly of a vacuole.

Identifier: GO:0044090
Synonyms: positive regulation of vacuole organisation
Parent terms: is a positive regulation of organelle organization; is a regulation of vacuole organization
Regulates: positively regulates vacuole organization
Child terms with annotated genes: positive regulation of lysosome organization (3); positive regulation of autophagosome assembly (11)
Aspect: biological process
Evidence codes: IBA biological aspect of ancestor; IEA electronic annotation

Genes annotated directly (1):
- ELAPOR1 (endosome-lysosome associated apoptosis and autophagy regulator 1): involved in, IBA; IEA

Further genes annotated to more specific terms (13):
ATM, A0A8V0ZVA9, PIP4K2C, MCOLN1, PIP4K2A, SNX4, TMEM173, SNX18, RAB3GAP2, LRSAM1, USP33, SNX7, TRIM32
